Organism: Homo sapiens
Source: Enrichr library PFOCR Pathways 2023
Set type: genes read from a pathway figure of a published paper
Resource: https://pfocr.wikipathways.org/

Genes (17):
- ASXL1 (ASXL transcriptional regulator 1)
- ATF6 (activating transcription factor 6)
- CDA (cytidine deaminase)
- CILK1 (ciliogenesis associated kinase 1)
- CTCF (CCCTC-binding factor)
- ENDOD1 (endonuclease domain containing 1)
- ERMAP (erythroblast membrane associated protein (Scianna blood group))
- HECTD1 (HECT domain E3 ubiquitin protein ligase 1)
- KLF11 (KLF transcription factor 11)
- NAB1 (NGFI-A binding protein 1)
- PLD1 (phospholipase D1)
- RPS11 (ribosomal protein S11)
- SHE (Src homology 2 domain containing E)
- SRCAP (Snf2 related CREBBP activator protein)
- TACC1 (transforming acidic coiled-coil containing protein 1)
- TSC22D3 (TSC22 domain family member 3)
- ZNF331 (zinc finger protein 331)

Gene list: PMC4171766 F2
Study: PMC4171766
